Set: positive regulation of dendrite extension
Species: Homo sapiens
Database: Harmonizome dataset GO Biological Process Annotations 2025
Link: http://amigo.geneontology.org/amigo/term/GO:1903861
Set type: biological process
Association: gene-biological process associations from curated gene annotations
Measurement: association by literature curation

Genes (17):
CPNE5 CPNE6 CPNE9 ITSN2 NEDD4L PLAA RASAL1 RIMS1 RIMS2 RNF157 SMURF1 SYT1 SYT17 SYT2 SYT3 SYT4 UNC13A
